Factor: RBM34 (RNA binding motif protein 34)
Species: Homo sapiens
Database: ChIP-Atlas target genes
Method: ChIP-seq peaks within 1 kb of the transcription start site, averaged over public experiments; at most 1,000 genes are listed

Genes ranked by mean peak score (226):
SCAP, MRPL20, MRPL40, HIRA, NBPF1, RTL10, GNB1L, CRKL, LZTR1, YPEL1, ZNF74, UBE2L3, ZGPAT, ARFRP1, TRMT2A, RANBP1, TANGO2, ARVCF, SDF2L1, SLC25A1, SPATC1L, THAP7, DGCR6L, NDUFV3, TMEM52,
DGAT1, TOP3B, MVD, DYRK3, NUB1, NUP214, RAB36, STMP1, DGCR8, DYNC2I1, RIMBP3C, RIMBP3B, FIBCD1, RPS16, FBXW2, PGAP2, BICD2, MBTPS1, LSM2, ZNF786, ATP11A, AGPS, AIF1L, UCK2, GNAZ,
USP48, N4BP2, ALAD, ACOT7, ZHX1-C8orf76, ZHX1, EDF1, RER1, MORN1, PKP4, CYREN, FANCA, KRI1, PDIA4, IPO13, DPP9, P2RX6, ZNF425, ZNF398, RHBDD2, SNAPC2, AURKAIP1, SNX3, DOP1B, DPH7,
SYNJ1, MAFG, LATS1, GMEB2, FANCE, RFC2, PTCH2, PDXDC1, AMZ2, USP20, TOR2A, MEF2B, C9orf78, IL27RA, FBXO6, MLXIPL, ZNF497, TMEM147, TOR1B, CDC42, SPPL2B, SLC12A9, PCIF1, LSM7, MYL5,
ATP5ME, ARFGAP1, PHRF1, NSFL1C, GORASP2, RELL1, HLCS, PPIL2, FAM174C, CFL1, CC2D1B, SHMT1, RIC8A, YJU2B, BET1L, ANAPC11, ALYREF, SERPINB9, PLEKHG4, BHLHE40, SF3B2, NPC1, METTL8, DCAF17, RPLP2,
AP3B2, ALDOA, RAF1, PYGO2, LOC101928120, TXNDC11, PSPH, PPP4R3A, GPSM3, CCT6A, CCNL2, RAB5IF, POLD2, CHERP, RCCD1, DPY19L4, CLCC1, TMEM191C, IDI1, AMACR, OVCA2, TMEM170A, ACLY, PRC1, PGLS,
TSLIG3C, TMEM127, RIMBP3, NUDT1, MRM2, E4F1, CIAO1, ABCB10, UBE3C, STRIP2, RAC3, ZNF775, MAP4, RAB11FIP1, SOAT1, ECI1, ATAD3A, BRSK2, VAPA, PRKRA, PJVK, HPS3, TARDBP, CALU, HNRNPU,
PIP5KL1, OTUB1, FAM120B, DGCR2, ARPC1B, SNRNP70, WDR4, TCP11L1, GCN1, NTMT1, FLYWCH2, MRPS5, MAN2C1, YTHDF2, TNIP1, GPD1L, TRIM11, SNAP47, SNAP29, REX1BD, PI4KA, JMJD4, AHI1, DNAJC10, SYVN1,
SLC25A13, ZNF593, SEMA7A, CSE1L, CEP85L, C1orf232, KDM4B, RALGDS, POLD1, ADPRS, MRTFA, C6orf136, ZNF487, RRP1, ZFP41, LRRC61, ADAMTSL4, ACTR3C, APRT, TSC2, NTHL1, BTBD9, FH, ADD1, YBEY,
MCM3AP
